neurodevelopmental disorder with spasticity, seizures, and brain abnormalities
Homo sapiens, GenCC gene-disease validity submissions

Identifier: MONDO:0859275

Genes (1):
- NSRP1 (nuclear speckle splicing regulatory protein 1): moderate (autosomal recessive, ClinGen) PMID:34385670 PMID:38808951; strong (autosomal recessive, Labcorp Genetics (formerly Invitae)) PMID:34385670; strong (autosomal recessive, G2P) PMID:34385670; strong (autosomal recessive, PanelApp Australia) PMID:34385670
